positive regulation of cholesterol transport
Homo sapiens, miEAA, miRPathDB GO Biological process mature

microRNAs (5):
- hsa-miR-1249-3p
- hsa-miR-126-3p
- hsa-miR-199a-5p
- hsa-miR-206
- hsa-miR-9-5p
